Set: macroglia
Species: Homo sapiens
Database: Harmonizome dataset TISSUES Curated Tissue Protein Expression Evidence Scores
Description: Neuroglial cells of ectodermal origin, i.e., the astrocytes and oligodendrocytes considered together. Originally, the term was used for the astrocytes alone. (BRENDA Tissue and Enzyme Source Ontology, BTO_0000771)
Set type: tissue
Association: protein-tissue associations by integrating evidence from manual literature curation
Measurement: association by literature curation

Genes (102):
AHNAK2, AIF1, AMOTL2, APH1A, APH1B, APOBEC3H, APRT, ASCC1, ATG16L2, ATP6V0A2, BCL2L13, BLTP2, C19orf47, CAPN2, CCL2, CD14, CD164, CD44, CDK13, CDK15, CENPU, CHRDL1, CLU, CNTNAP3B, CSNK1G3,
CXCL11, CXCR3, DDX56, DNM2, DPP9, EEF2K, FAHD1, FAM234A, FGF9, FRMD5, GAPDH, GLIPR1, HAUS7, HECTD4, HIF1A, HNRNPA2B1, HOOK3, HYOU1, IKBKG, KCNMA1, KIAA1549L, KIF13A, LRRN2, MACIR, MAP4K4,
MTDH, NBL1, NDUFB9, NEMF, NEU4, NLRP11, NOS2, NUDT6, NXPE3, PATL1, PDCD4, PGBD5, PGM1, PHF20, PKM, POU5F1B, PRKAG1, PRRG1, RFX4, RIN1, RNF13, RSPO4, SACS, SAP30L, SDF2,
SEZ6, SGK1, SLC46A1, SNAP47, SPRED1, SPRED2, TMED1, TMEM102, TNC, TNFRSF19, TP53, TRIM29, TRIM34, TRIM47, TRIM6, TRIM6-TRIM34, TTC41P, TXNRD1, UBAC1, UBE2F, VCAN, VCP, VEGFC, VTI1B, WDR62,
ZGRF1, ZNF660
